Slender long bone
Homo sapiens, DisGeNET, all sources

UMLS: C1833144
Class: Finding

Score 0.1 to 0.3 (35):
- CDC6 (cell division cycle 6)
- COL1A1 (collagen type I alpha 1 chain)
- COL1A2 (collagen type I alpha 2 chain)
- ERCC1 (ERCC excision repair 1, endonuclease non-catalytic subunit)
- GLE1 (GLE1 RNA export mediator)
- BRF1 (BRF1 general transcription factor IIIB subunit)
- HARS1 (histidyl-tRNA synthetase 1)
- KCNJ2 (potassium inwardly rectifying channel subfamily J member 2)
- MGAT2 (alpha-1,6-mannosyl-glycoprotein 2-beta-N-acetylglucosaminyltransferase)
- MUSK (muscle associated receptor tyrosine kinase)
- NFIX (nuclear factor I X)
- ORC1 (origin recognition complex subunit 1)
- ORC4 (origin recognition complex subunit 4)
- PCNT (pericentrin)
- PDGFRB (platelet derived growth factor receptor beta)
- PTCH1 (patched 1)
- SON (SON DNA and RNA binding protein)
- TBCE (tubulin folding cofactor E)
- CDC45 (cell division cycle 45)
- CUL7 (cullin 7)
- MAFB (MAF bZIP transcription factor B)
- HUWE1 (HECT, UBA and WWE domain containing E3 ubiquitin protein ligase 1)
- OBSL1 (obscurin like cytoskeletal adaptor 1)
- ATP6V0A2 (ATPase H+ transporting V0 subunit a2)
- ORC6 (origin recognition complex subunit 6)
- GMNN (geminin DNA replication inhibitor)
- LARP7 (La ribonucleoprotein 7, transcriptional regulator)
- FAM111A (FAM111 trypsin like peptidase A)
- P3H1 (prolyl 3-hydroxylase 1)
- CDT1 (chromatin licensing and DNA replication factor 1)
- CCDC8 (coiled-coil domain containing 8 subunit of 3M complex)
- KLC4 (kinesin light chain 4)
- SCARF2 (scavenger receptor class F member 2)
- B3GALT6 (beta-1,3-galactosyltransferase 6)
- NSMCE2 (NSE2 SUMO ligase component of SMC5/6 complex)
